GOMF_CGMP_BINDING
Homo sapiens, MSigDB 2026.2.Hs, GO molecular function

cGMP binding

Exact source: GO:0030553

Members (13):
PDE6G CNGB1 PDE10A PDE11A CNGA2 PDE2A PDE5A CNGA3 PRKG1 CNGB3 CNGA1 PDE6H CNGA4
